Gene set: MP_ABNORMAL_STOMACH_PYLORIC_REGION_MORPHOLOGY
Species: Mus musculus
Database: MSigDB 2026.2.Mm, Mammalian Phenotype Ontology
Description: any structural anomaly of the stomach tissue region surrounding and controlling the distal outlet of the stomach, which opens into the duodenum
Exact source: MP:0010785

Members (12):
Foxl1, Gdnf, Npr2, Prkg1, Gata3, Spdef, Nos1, Pdx1, Sox11, Ppt2, Ahr, Irag1
